Organism: Sus scrofa
Source: Gene Ontology annotations
Aspect: cellular component
Evidence codes: IBA biological aspect of ancestor; IEA electronic annotation; ISS sequence or structural similarity

Genes annotated directly (5):
- APOC3 (apolipoprotein C3): part of, IBA; IEA
- APOM (apolipoprotein M): part of, IEA
- PON1 (paraoxonase 1): part of, IEA
- APOC2 (apolipoprotein C2): part of, IBA
- CLU (clusterin): part of, IEA; ISS

GO term: spherical high-density lipoprotein particle
A mature high-density lipoprotein (HDL) particle, converted from discoidal HDL particles following the esterification of cholesterol in the particle by phosphatidylcholine-sterol O-acyltransferase (lecithin cholesterol acyltransferase; LCAT).
Identifier: GO:0034366
Synonyms: mature HDL; mature high-density lipoprotein particle; spherical HDL
Parent terms: is a high-density lipoprotein particle
